rno-miR-3584-5p
Rattus norvegicus, miRDB v6.0

Method: targets predicted by MirTarget, scored from 50 to 100; a score above 80 is most likely real

Predicted targets, score 80 to 90 (66):
- Abcg4 (ATP binding cassette subfamily G member 4)
- Ahdc1 (AT hook, DNA binding motif, containing 1)
- Aqp7 (aquaporin 7)
- Arnt2 (aryl hydrocarbon receptor nuclear translocator 2)
- Baz1b (bromodomain adjacent to zinc finger domain, 1B)
- C1qbp (complement C1q binding protein)
- C1qtnf1 (C1q and TNF related 1)
- C5ar1 (complement C5a receptor 1)
- Capn6 (calpain 6)
- Ccdc117 (coiled-coil domain containing 117)
- Ccnjl (cyclin J-like)
- Cdc45 (cell division cycle 45)
- Chdh (choline dehydrogenase)
- Chmp1a (charged multivesicular body protein 1A)
- Clec5a (C-type lectin domain containing 5A)
- Coro1b (coronin 1B)
- Ctnnd1 (catenin delta 1)
- Dact3 (dishevelled-binding antagonist of beta-catenin 3)
- Dennd1a (DENN domain containing 1A)
- Dpy19l3 (dpy-19 like C-mannosyltransferase 3)
- Enkur (enkurin, TRPC channel interacting protein)
- Fam76a (family with sequence similarity 76, member A)
- Fmo5 (flavin containing dimethylaniline monoxygenase 5)
- Galk2 (galactokinase 2)
- Gcnt2 (glucosaminyl (N-acetyl) transferase 2)
- Gp1bb (glycoprotein Ib platelet subunit beta)
- Htr5a (5-hydroxytryptamine receptor 5A)
- Ireb2 (iron responsive element binding protein 2)
- Itm2c (integral membrane protein 2C)
- Jmjd8 (jumonji domain containing 8)
- Kat7 (lysine acetyltransferase 7)
- Kcnj10 (potassium inwardly-rectifying channel, subfamily J, member 10)
- Kcnq3 (potassium voltage-gated channel subfamily Q member 3)
- Kif3c (kinesin family member 3C)
- Ltbp2 (latent transforming growth factor beta binding protein 2)
- Luzp1 (leucine zipper protein 1)
- Map1a (microtubule-associated protein 1A)
- Mgat5b (alpha-1,6-mannosylglycoprotein 6-beta-N-acetylglucosaminyltransferase B)
- Mmp15 (matrix metallopeptidase 15)
- Naa60 (N(alpha)-acetyltransferase 60, NatF catalytic subunit)
- Ncan (neurocan)
- Nf2 (NF2, moesin-ezrin-radixin like (MERLIN) tumor suppressor)
- Nrn1 (neuritin 1)
- Pea15 (proliferation and apoptosis adaptor protein 15)
- Pfdn1 (prefoldin subunit 1)
- Plp2 (proteolipid protein 2)
- Pole3 (DNA polymerase epsilon 3, accessory subunit)
- Ppm1j (protein phosphatase, Mg2+/Mn2+ dependent, 1J)
- Ppme1 (protein phosphatase methylesterase 1)
- Prr5l (proline rich 5 like)
- Rac2 (Rac family small GTPase 2)
- Sema4g (semaphorin 4G)
- Septin5 (septin 5)
- Shank2 (SH3 and multiple ankyrin repeat domains 2)
- Slc16a13 (solute carrier family 16, member 13)
- Snurf (SNRPN upstream open reading frame)
- Tcl1a (Tcl1 family Akt coactivator A)
- Tfip11 (tuftelin interacting protein 11)
- Tmem231 (transmembrane protein 231)
- Trim8 (tripartite motif-containing 8)
- Usp36 (ubiquitin specific peptidase 36)
- Usp46 (ubiquitin specific peptidase 46)
- Wls (Wnt ligand secretion mediator)
- Xpnpep1 (X-prolyl aminopeptidase 1)
- Zfp275 (zinc finger protein 275)
- Zfp865 (zinc finger protein 865)

Predicted targets, score 90 to 100 (34):
- Adamts12 (ADAM metallopeptidase with thrombospondin type 1 motif, 12)
- Borcs5 (BLOC-1 related complex subunit 5)
- Ciapin1 (cytokine induced apoptosis inhibitor 1)
- Cops7a (COP9 signalosome subunit 7A)
- Cox4i2 (cytochrome c oxidase subunit 4i2)
- Creb3l1 (cAMP responsive element binding protein 3-like 1)
- Dhh (desert hedgehog signaling molecule)
- Diras1 (DIRAS family GTPase 1)
- Dph3 (diphthamide biosynthesis 3)
- Dpm2 (dolichyl-phosphate mannosyltransferase subunit 2, regulatory)
- Elk1 (ETS transcription factor ELK1)
- Erf (Ets2 repressor factor)
- Fam222b (family with sequence similarity 222, member B)
- Fmo2 (flavin containing dimethylaniline monoxygenase 2)
- Glg1 (golgi glycoprotein 1)
- Hoxc4 (homeo box C4)
- Lamc1 (laminin subunit gamma 1)
- Lrig2 (leucine-rich repeats and immunoglobulin-like domains 2)
- Minar2 (membrane integral NOTCH2 associated receptor 2)
- Nutf2 (nuclear transport factor 2)
- Oxsm (3-oxoacyl-ACP synthase, mitochondrial)
- Pitpnb (phosphatidylinositol transfer protein, beta)
- Pou2f2 (POU class 2 homeobox 2)
- Prdx5 (peroxiredoxin 5)
- Slc16a5 (solute carrier family 16 member 5)
- Slc35d1 (solute carrier family 35 member D1)
- Slc7a15 (solute carrier family 7 (cationic amino acid transporter, y+ system), member 15)
- Slco2a1 (solute carrier organic anion transporter family, member 2a1)
- Sypl2 (synaptophysin-like 2)
- Tbc1d22b (TBC1 domain family, member 22B)
- Tmem86a (transmembrane protein 86A)
- Vps25 (vacuolar protein sorting 25 homolog)
- Zmat3 (zinc finger, matrin type 3)
- Zmynd11 (zinc finger, MYND-type containing 11)
